Transcription factor: AT5G66940 (part 3 of 6)
Species: Arabidopsis thaliana
Database: AGRIS AtRegNet

DAP-seq targets, PMID 27203113, continued:
AT3G02315, AT3G02340, AT3G02360, AT3G02370, AT3G02390, AT3G02480, AT3G02490, AT3G02500, AT3G02555, AT3G02610, AT3G02620, AT3G02630, AT3G02640, AT3G02700, AT3G02740, AT3G02750, AT3G02770, AT3G02860, AT3G02880, AT3G02910, AT3G03020, AT3G03150, AT3G03240, AT3G03270, AT3G03280,
AT3G03290, AT3G03341, AT3G03350, AT3G03370, AT3G03440, AT3G03460, AT3G03510, AT3G03550, AT3G03560, AT3G03580, AT3G03620, AT3G03670, AT3G03680, AT3G03700, AT3G03726, AT3G03730, AT3G03770, AT3G03776, AT3G03790, AT3G03852, AT3G03855, AT3G03880, AT3G03920, AT3G03930, AT3G03940,
AT3G04000, AT3G04020, AT3G04040, AT3G04050, AT3G04330, AT3G04350, AT3G04410, AT3G04470, AT3G04490, AT3G04500, AT3G04545, AT3G04550, AT3G04590, AT3G04721, AT3G04840, AT3G04850, AT3G04860, AT3G04903, AT3G04920, AT3G04960, AT3G04970, AT3G04990, AT3G05050, AT3G05110, AT3G05152,
AT3G05155, AT3G05160, AT3G05165, AT3G05193, AT3G05220, AT3G05230, AT3G05320, AT3G05327, AT3G05340, AT3G05345, AT3G05410, AT3G05415, AT3G05470, AT3G05500, AT3G05540, AT3G05570, AT3G05600, AT3G05620, AT3G05640, AT3G05675, AT3G05725, AT3G05727, AT3G05746, AT3G05858, AT3G05900,
AT3G05910, AT3G05936, AT3G05937, AT3G05940, AT3G05975, AT3G05980, AT3G05990, AT3G06019, AT3G06035, AT3G06070, AT3G06090, AT3G06125, AT3G06130, AT3G06145, AT3G06160, AT3G06180, AT3G06270, AT3G06310, AT3G06330, AT3G06340, AT3G06410, AT3G06435, AT3G06450, AT3G06480, AT3G06520,
AT3G06530, AT3G06590, AT3G06610, AT3G06620, AT3G06660, AT3G06750, AT3G06760, AT3G06770, AT3G06778, AT3G06830, AT3G06840, AT3G06890, AT3G06920, AT3G06962, AT3G06970, AT3G06995, AT3G07010, AT3G07025, AT3G07090, AT3G07110, AT3G07120, AT3G07180, AT3G07190, AT3G07210, AT3G07250,
AT3G07260, AT3G07270, AT3G07274, AT3G07290, AT3G07300, AT3G07310, AT3G07320, AT3G07340, AT3G07380, AT3G07450, AT3G07500, AT3G07530, AT3G07540, AT3G07568, AT3G07620, AT3G07690, AT3G07720, AT3G07760, AT3G07790, AT3G07810, AT3G07840, AT3G07870, AT3G07890, AT3G07920, AT3G07950,
AT3G08030, AT3G08490, AT3G08600, AT3G08610, AT3G08620, AT3G08650, AT3G08660, AT3G08670, AT3G08680, AT3G08762, AT3G08820, AT3G08840, AT3G08990, AT3G09010, AT3G09032, AT3G09040, AT3G09080, AT3G09140, AT3G09160, AT3G09162, AT3G09360, AT3G09375, AT3G09385, AT3G09405, AT3G09430,
AT3G09440, AT3G09505, AT3G09510, AT3G09540, AT3G09630, AT3G09830, AT3G09850, AT3G09970, AT3G09975, AT3G09980, AT3G10015, AT3G10035, AT3G10040, AT3G10116, AT3G10120, AT3G10130, AT3G10180, AT3G10190, AT3G10260, AT3G10330, AT3G10350, AT3G10460, AT3G10470, AT3G10526, AT3G10585,
AT3G10610, AT3G10680, AT3G10720, AT3G10750, AT3G10760, AT3G10880, AT3G10915, AT3G10930, AT3G10970, AT3G10986, AT3G11000, AT3G11100, AT3G11120, AT3G11180, AT3G11210, AT3G11230, AT3G11250, AT3G11280, AT3G11310, AT3G11320, AT3G11385, AT3G11390, AT3G11402, AT3G11405, AT3G11420,
AT3G11490, AT3G11500, AT3G11560, AT3G11580, AT3G11590, AT3G11600, AT3G11640, AT3G11673, AT3G11680, AT3G11690, AT3G11740, AT3G11760, AT3G11773, AT3G11830, AT3G11850, AT3G11860, AT3G11880, AT3G11930, AT3G11960, AT3G11964, AT3G12010, AT3G12012, AT3G12020, AT3G12040, AT3G12180,
AT3G12210, AT3G12260, AT3G12320, AT3G12345, AT3G12350, AT3G12430, AT3G12470, AT3G12545, AT3G12620, AT3G12730, AT3G12760, AT3G12835, AT3G12840, AT3G12870, AT3G12880, AT3G12900, AT3G12910, AT3G12915, AT3G12940, AT3G12950, AT3G12965, AT3G12981, AT3G13000, AT3G13010, AT3G13020,
AT3G13062, AT3G13130, AT3G13140, AT3G13175, AT3G13190, AT3G13225, AT3G13250, AT3G13260, AT3G13275, AT3G13310, AT3G13370, AT3G13433, AT3G13480, AT3G13500, AT3G13510, AT3G13560, AT3G13590, AT3G13594, AT3G13600, AT3G13610, AT3G13624, AT3G13630, AT3G13650, AT3G13660, AT3G13662,
AT3G13670, AT3G13672, AT3G13680, AT3G13700, AT3G13740, AT3G13760, AT3G13770, AT3G13800, AT3G13820, AT3G13830, AT3G13898, AT3G13910, AT3G13950, AT3G13980, AT3G13990, AT3G14100, AT3G14120, AT3G14170, AT3G14172, AT3G14200, AT3G14205, AT3G14240, AT3G14260, AT3G14280, AT3G14320,
AT3G14360, AT3G14410, AT3G14430, AT3G14431, AT3G14480, AT3G14517, AT3G14580, AT3G14595, AT3G14730, AT3G14780, AT3G14820, AT3G14830, AT3G14840, AT3G14860, AT3G14870, AT3G14880, AT3G14890, AT3G15040, AT3G15090, AT3G15120, AT3G15250, AT3G15260, AT3G15300, AT3G15350, AT3G15351,
AT3G15357, AT3G15380, AT3G15410, AT3G15420, AT3G15430, AT3G15450, AT3G15470, AT3G15480, AT3G15518, AT3G15530, AT3G15534, AT3G15578, AT3G15610, AT3G15630, AT3G15650, AT3G15670, AT3G15680, AT3G15690, AT3G15720, AT3G15740, AT3G15750, AT3G15800, AT3G15830, AT3G15870, AT3G15890,
AT3G15909, AT3G15935, AT3G15970, AT3G15980, AT3G16010, AT3G16020, AT3G16060, AT3G16070, AT3G16120, AT3G16180, AT3G16190, AT3G16210, AT3G16220, AT3G16230, AT3G16270, AT3G16280, AT3G16330, AT3G16350, AT3G16510, AT3G16530, AT3G16560, AT3G16565, AT3G16580, AT3G16650, AT3G16660,
AT3G16760, AT3G16800, AT3G16820, AT3G16840, AT3G16851, AT3G16880, AT3G16940, AT3G17080, AT3G17100, AT3G17110, AT3G17120, AT3G17152, AT3G17190, AT3G17250, AT3G17261, AT3G17265, AT3G17270, AT3G17340, AT3G17350, AT3G17365, AT3G17380, AT3G17400, AT3G17430, AT3G17490, AT3G17500,
AT3G17560, AT3G17570, AT3G17580, AT3G17715, AT3G17740, AT3G17750, AT3G17800, AT3G17830, AT3G17845, AT3G17850, AT3G17900, AT3G17920, AT3G17940, AT3G17950, AT3G18020, AT3G18050, AT3G18180, AT3G18250, AT3G18280, AT3G18340, AT3G18430, AT3G18450, AT3G18470, AT3G18500, AT3G18510,
AT3G18560, AT3G18600, AT3G18640, AT3G18670, AT3G18700, AT3G18773, AT3G18777, AT3G18779, AT3G18870, AT3G18900, AT3G18940, AT3G18950, AT3G19035, AT3G19055, AT3G19085, AT3G19100, AT3G19230, AT3G19274, AT3G19300, AT3G19330, AT3G19340, AT3G19370, AT3G19390, AT3G19460, AT3G19500,
AT3G19508, AT3G19530, AT3G19540, AT3G19550, AT3G19560, AT3G19680, AT3G19800, AT3G19850, AT3G19880, AT3G19890, AT3G19940, AT3G20015, AT3G20200, AT3G20240, AT3G20260, AT3G20270, AT3G20340, AT3G20350, AT3G20362, AT3G20380, AT3G20395, AT3G20460, AT3G20541, AT3G20557, AT3G20610,
AT3G20620, AT3G20640, AT3G20650, AT3G20705, AT3G20730, AT3G20800, AT3G20898, AT3G20920, AT3G20930, AT3G20966, AT3G21040, AT3G21080, AT3G21100, AT3G21130, AT3G21140, AT3G21215, AT3G21290, AT3G21300, AT3G21310, AT3G21320, AT3G21330, AT3G21338, AT3G21360, AT3G21390, AT3G21410,
AT3G21460, AT3G21480, AT3G21481, AT3G21540, AT3G21570, AT3G21600, AT3G21610, AT3G21620, AT3G21670, AT3G21680, AT3G21690, AT3G21710, AT3G21770, AT3G21920, AT3G21933, AT3G21950, AT3G21970, AT3G22010, AT3G22022, AT3G22040, AT3G22070, AT3G22072, AT3G22080, AT3G22100, AT3G22104,
AT3G22136, AT3G22150, AT3G22160, AT3G22220, AT3G22232, AT3G22240, AT3G22260, AT3G22270, AT3G22275, AT3G22290, AT3G22410, AT3G22415, AT3G22421, AT3G22436, AT3G22440, AT3G22490, AT3G22520, AT3G22530, AT3G22540, AT3G22550, AT3G22580, AT3G22620, AT3G22723, AT3G22750, AT3G22800,
AT3G22810, AT3G22870, AT3G22910, AT3G22940, AT3G22961, AT3G22968, AT3G22970, AT3G23040, AT3G23060, AT3G23080, AT3G23085, AT3G23160, AT3G23170, AT3G23172, AT3G23175, AT3G23190, AT3G23200, AT3G23245, AT3G23255, AT3G23300, AT3G23310, AT3G23320, AT3G23370, AT3G23390, AT3G23420,
AT3G23460, AT3G23470, AT3G23480, AT3G23510, AT3G23530, AT3G23600, AT3G23620, AT3G23633, AT3G23680, AT3G23690, AT3G23700, AT3G23740, AT3G23760, AT3G23870, AT3G23910, AT3G23930, AT3G23960, AT3G23970, AT3G24110, AT3G24130, AT3G24150, AT3G24180, AT3G24210, AT3G24230, AT3G24240,
AT3G24250, AT3G24420, AT3G24460, AT3G24465, AT3G24480, AT3G24490, AT3G24510, AT3G24518, AT3G24530, AT3G24535, AT3G24542, AT3G24600, AT3G24610, AT3G24615, AT3G24640, AT3G24670, AT3G24690, AT3G24700, AT3G24710, AT3G24750, AT3G24760, AT3G24780, AT3G24790, AT3G24840, AT3G24929,
AT3G25014, AT3G25030, AT3G25090, AT3G25130, AT3G25150, AT3G25182, AT3G25190, AT3G25200, AT3G25210, AT3G25233, AT3G25260, AT3G25280, AT3G25290, AT3G25400, AT3G25450, AT3G25470, AT3G25480, AT3G25510, AT3G25573, AT3G25580, AT3G25590, AT3G25597, AT3G25610, AT3G25630, AT3G25640,
AT3G25660, AT3G25670, AT3G25700, AT3G25719, AT3G25720, AT3G25725, AT3G25727, AT3G25750, AT3G25790, AT3G25795, AT3G25815, AT3G25840, AT3G25850, AT3G25870, AT3G25910, AT3G25990, AT3G26020, AT3G26110, AT3G26140, AT3G26380, AT3G26430, AT3G26440, AT3G26470, AT3G26490, AT3G26510,
AT3G26511, AT3G26530, AT3G26539, AT3G26561, AT3G26590, AT3G26610, AT3G26612, AT3G26614, AT3G26616, AT3G26700, AT3G26742, AT3G26747, AT3G26750, AT3G26760, AT3G26800, AT3G26820, AT3G26860, AT3G26880, AT3G26890, AT3G26910, AT3G26934, AT3G26935, AT3G26950, AT3G27027, AT3G27030,
AT3G27040, AT3G27050, AT3G27100, AT3G27140, AT3G27150, AT3G27210, AT3G27220, AT3G27250, AT3G27283, AT3G27290, AT3G27320, AT3G27325, AT3G27330, AT3G27340, AT3G27350, AT3G27360, AT3G27390, AT3G27400, AT3G27410, AT3G27415, AT3G27416, AT3G27420, AT3G27480, AT3G27520, AT3G27540,
AT3G27550, AT3G27570, AT3G27590, AT3G27610, AT3G27680, AT3G27700, AT3G27800, AT3G27809, AT3G27831, AT3G27870, AT3G27883, AT3G27886, AT3G27900, AT3G27950, AT3G27968, AT3G27980, AT3G28005, AT3G28010, AT3G28040, AT3G28110, AT3G28140, AT3G28153, AT3G28155, AT3G28157, AT3G28190,
AT3G28243, AT3G28260, AT3G28270, AT3G28280, AT3G28295, AT3G28310, AT3G28330, AT3G28350, AT3G28370, AT3G28410, AT3G28430, AT3G28540, AT3G28550, AT3G28580, AT3G28600, AT3G28610, AT3G28611, AT3G28620, AT3G28650, AT3G28660, AT3G28685, AT3G28690, AT3G28695, AT3G28700, AT3G28705,
AT3G28710, AT3G28715, AT3G28770, AT3G28780, AT3G28800, AT3G28810, AT3G28820, AT3G28830, AT3G28840, AT3G28850, AT3G28855, AT3G28870, AT3G28899, AT3G28915, AT3G28918, AT3G28923, AT3G28925, AT3G28940, AT3G28945, AT3G28950, AT3G28955, AT3G28956, AT3G28958, AT3G28960, AT3G28980,
AT3G28985, AT3G29033, AT3G29034, AT3G29036, AT3G29050, AT3G29060, AT3G29075, AT3G29077, AT3G29078, AT3G29105, AT3G29110, AT3G29120, AT3G29130, AT3G29140, AT3G29152, AT3G29153, AT3G29170, AT3G29185, AT3G29187, AT3G29220, AT3G29255, AT3G29260, AT3G29265, AT3G29270, AT3G29300,
AT3G29305, AT3G29420, AT3G29430, AT3G29431, AT3G29440, AT3G29460, AT3G29470, AT3G29510, AT3G29515, AT3G29520, AT3G29570, AT3G29578, AT3G29595, AT3G29618, AT3G29620, AT3G29633, AT3G29634, AT3G29636, AT3G29638, AT3G29639, AT3G29680, AT3G29690, AT3G29738, AT3G29767, AT3G29769,
AT3G29771, AT3G29772, AT3G29773, AT3G29774, AT3G29792, AT3G29796, AT3G29797, AT3G29805, AT3G29820, AT3G29830, AT3G30110, AT3G30120, AT3G30122, AT3G30147, AT3G30150, AT3G30170, AT3G30183, AT3G30187, AT3G30211, AT3G30212, AT3G30214, AT3G30220, AT3G30230, AT3G30247, AT3G30250,
AT3G30280, AT3G30281, AT3G30335, AT3G30345, AT3G30390, AT3G30391, AT3G30393, AT3G30405, AT3G30410, AT3G30416, AT3G30455, AT3G30456, AT3G30460, AT3G30510, AT3G30570, AT3G30580, AT3G30582, AT3G30640, AT3G30685, AT3G30690, AT3G30700, AT3G30703, AT3G30705, AT3G30708, AT3G30710,
AT3G30712, AT3G30715, AT3G30718, AT3G30719, AT3G30722, AT3G30724, AT3G30733, AT3G30737, AT3G30742, AT3G30763, AT3G30778, AT3G30803, AT3G30819, AT3G30820, AT3G30831, AT3G30837, AT3G30839, AT3G30841, AT3G30843, AT3G30848, AT3G30852, AT3G30859, AT3G30867, AT3G30875, AT3G30885,
AT3G31320, AT3G31360, AT3G31365, AT3G31367, AT3G31370, AT3G31395, AT3G31420, AT3G31440, AT3G31450, AT3G31460, AT3G31903, AT3G31910, AT3G31915, AT3G31960, AT3G32021, AT3G32023, AT3G32031, AT3G32035, AT3G32036, AT3G32040, AT3G32047, AT3G32115, AT3G32130, AT3G32160, AT3G32180,
AT3G32200, AT3G32305, AT3G32360, AT3G32383, AT3G32387, AT3G32389, AT3G32393, AT3G32400, AT3G32445, AT3G32475, AT3G32894, AT3G32902, AT3G32904, AT3G32910, AT3G32917, AT3G32925, AT3G32940, AT3G32980, AT3G33004, AT3G33055, AT3G33058, AT3G33076, AT3G33080, AT3G33082, AT3G33103,
AT3G33109, AT3G33151, AT3G33163, AT3G33166, AT3G33172, AT3G33187, AT3G33205, AT3G33293, AT3G33530, AT3G33572, AT3G39230, AT3G41345, AT3G41761, AT3G41979, AT3G42052, AT3G42090, AT3G42120, AT3G42130, AT3G42140, AT3G42148, AT3G42160, AT3G42178, AT3G42190, AT3G42203, AT3G42220,
AT3G42251, AT3G42255, AT3G42280, AT3G42316, AT3G42353, AT3G42360, AT3G42390, AT3G42430, AT3G42431, AT3G42535, AT3G42540, AT3G42542, AT3G42545, AT3G42550, AT3G42553, AT3G42565, AT3G42570, AT3G42590, AT3G42621, AT3G42645, AT3G42646, AT3G42660, AT3G42680, AT3G42712, AT3G42713,
AT3G42717, AT3G42727, AT3G42791, AT3G42806, AT3G42830, AT3G42850, AT3G42860, AT3G42940, AT3G42990, AT3G43090, AT3G43095, AT3G43123, AT3G43128, AT3G43150, AT3G43170, AT3G43220, AT3G43250, AT3G43270, AT3G43280, AT3G43291, AT3G43352, AT3G43357, AT3G43358, AT3G43402, AT3G43410,
AT3G43420, AT3G43431, AT3G43432, AT3G43436, AT3G43450, AT3G43470, AT3G43490, AT3G43500, AT3G43521, AT3G43524, AT3G43546, AT3G43550, AT3G43571, AT3G43572, AT3G43573, AT3G43575, AT3G43610, AT3G43620, AT3G43623, AT3G43635, AT3G43640, AT3G43670, AT3G43690, AT3G43715, AT3G43722,
AT3G43730, AT3G43740, AT3G43750, AT3G43780, AT3G43826, AT3G43832, AT3G43833, AT3G43850, AT3G43870, AT3G43880, AT3G43890, AT3G43900, AT3G43960, AT3G43980, AT3G43990, AT3G44000, AT3G44006, AT3G44050, AT3G44070, AT3G44080, AT3G44090, AT3G44091, AT3G44093, AT3G44100, AT3G44150,
AT3G44160, AT3G44171, AT3G44220, AT3G44230, AT3G44235, AT3G44245, AT3G44274, AT3G44280, AT3G44330, AT3G44370, AT3G44390, AT3G44400, AT3G44410, AT3G44430, AT3G44440, AT3G44450, AT3G44470, AT3G44590, AT3G44605, AT3G44610, AT3G44690, AT3G44704, AT3G44710, AT3G44717, AT3G44755,
AT3G44780, AT3G44783, AT3G44790, AT3G44800, AT3G44810, AT3G44820, AT3G44830, AT3G44840, AT3G44935, AT3G44940, AT3G44950, AT3G44955, AT3G44960, AT3G44970, AT3G44980, AT3G45070, AT3G45080, AT3G45093, AT3G45095, AT3G45120, AT3G45160, AT3G45180, AT3G45190, AT3G45210, AT3G45230,
AT3G45242, AT3G45248, AT3G45252, AT3G45256, AT3G45275, AT3G45285, AT3G45390, AT3G45400, AT3G45430, AT3G45450, AT3G45460, AT3G45480, AT3G45490, AT3G45540, AT3G45550, AT3G45555, AT3G45570, AT3G45577, AT3G45630, AT3G45673, AT3G45720, AT3G45730, AT3G45750, AT3G45755, AT3G45760,
AT3G45775, AT3G45800, AT3G45810, AT3G45820, AT3G45840, AT3G45851, AT3G45910, AT3G45990, AT3G46086, AT3G46110, AT3G46186, AT3G46190, AT3G46210, AT3G46240, AT3G46250, AT3G46270, AT3G46280, AT3G46300, AT3G46340, AT3G46350, AT3G46360, AT3G46384, AT3G46420, AT3G46480, AT3G46570,
AT3G46585, AT3G46680, AT3G46690, AT3G46700, AT3G46720, AT3G46730, AT3G46800, AT3G46810, AT3G46860, AT3G46875, AT3G46901, AT3G46910, AT3G46960, AT3G46990, AT3G47021, AT3G47030, AT3G47050, AT3G47070, AT3G47120, AT3G47130, AT3G47140, AT3G47160, AT3G47200, AT3G47210, AT3G47250,
AT3G47342, AT3G47370, AT3G47400, AT3G47410, AT3G47490, AT3G47510, AT3G47570, AT3G47590, AT3G47610, AT3G47630, AT3G47800, AT3G47890, AT3G47965, AT3G47980, AT3G48030, AT3G48060, AT3G48131, AT3G48180, AT3G48185, AT3G48195, AT3G48205, AT3G48208, AT3G48235, AT3G48240, AT3G48275,
AT3G48344, AT3G48370, AT3G48390, AT3G48410, AT3G48420, AT3G48440, AT3G48480, AT3G48510, AT3G48515, AT3G48540, AT3G48550, AT3G48710, AT3G48745, AT3G48840, AT3G48940, AT3G48980, AT3G49030, AT3G49040, AT3G49055, AT3G49060, AT3G49100, AT3G49115, AT3G49140, AT3G49142, AT3G49150,
AT3G49210, AT3G49220, AT3G49230, AT3G49270, AT3G49300, AT3G49305, AT3G49307, AT3G49350, AT3G49400, AT3G49450, AT3G49480, AT3G49520, AT3G49610, AT3G49630, AT3G49650, AT3G49720, AT3G49725, AT3G49790, AT3G49800, AT3G49810, AT3G49820, AT3G49832, AT3G49930, AT3G49950, AT3G50010,
AT3G50020, AT3G50040, AT3G50050, AT3G50123, AT3G50130, AT3G50180, AT3G50190, AT3G50200, AT3G50301, AT3G50337, AT3G50350, AT3G50376, AT3G50380, AT3G50390, AT3G50400, AT3G50505, AT3G50520, AT3G50540, AT3G50560, AT3G50610, AT3G50620, AT3G50640, AT3G50650, AT3G50651, AT3G50665,
AT3G50695, AT3G50710, AT3G50720, AT3G50730, AT3G50755, AT3G50780, AT3G50800, AT3G50808, AT3G50810, AT3G50840, AT3G50850, AT3G50880, AT3G50910, AT3G50925, AT3G50940, AT3G51000, AT3G51057, AT3G51070, AT3G51075, AT3G51090, AT3G51130, AT3G51140, AT3G51190, AT3G51290, AT3G51320,
AT3G51360, AT3G51370, AT3G51470, AT3G51620, AT3G51632, AT3G51670, AT3G51710, AT3G51720, AT3G51750, AT3G51870, AT3G51930, AT3G51950, AT3G51980, AT3G52055, AT3G52072, AT3G52130, AT3G52240, AT3G52250, AT3G52260, AT3G52285, AT3G52360, AT3G52440, AT3G52460, AT3G52470, AT3G52480,
AT3G52490, AT3G52500, AT3G52510, AT3G52520, AT3G52527, AT3G52561, AT3G52580, AT3G52620, AT3G52640, AT3G52700, AT3G52710, AT3G52740, AT3G52748, AT3G52800, AT3G52870, AT3G52900, AT3G52920, AT3G52950, AT3G52960, AT3G53010, AT3G53065, AT3G53170, AT3G53190, AT3G53320, AT3G53380,
AT3G53440, AT3G53490, AT3G53550, AT3G53560, AT3G53590, AT3G53600, AT3G53611, AT3G53690, AT3G53820, AT3G53850, AT3G53890, AT3G53930, AT3G53950, AT3G53990, AT3G54000, AT3G54040, AT3G54070, AT3G54080, AT3G54120, AT3G54160, AT3G54200, AT3G54270, AT3G54290, AT3G54390, AT3G54410,
AT3G54440, AT3G54500, AT3G54550, AT3G54570, AT3G54630, AT3G54680, AT3G54740, AT3G54750, AT3G54760, AT3G54780, AT3G54790, AT3G54804, AT3G54830, AT3G54925, AT3G54940, AT3G55020, AT3G55050, AT3G55060, AT3G55070, AT3G55080, AT3G55240, AT3G55254, AT3G55290, AT3G55390, AT3G55420,
AT3G55430, AT3G55470, AT3G55566, AT3G55590, AT3G55605, AT3G55650, AT3G55670, AT3G55677, AT3G55720, AT3G55735, AT3G55860, AT3G55870, AT3G55940, AT3G55960, AT3G56050, AT3G56130, AT3G56160, AT3G56210, AT3G56230, AT3G56250, AT3G56275, AT3G56277, AT3G56370, AT3G56390, AT3G56408,
AT3G56430, AT3G56470, AT3G56480, AT3G56510, AT3G56520, AT3G56540, AT3G56570, AT3G56580, AT3G56590, AT3G56720, AT3G56760, AT3G56770, AT3G56810, AT3G56870, AT3G56880, AT3G56890, AT3G56930, AT3G57000, AT3G57010, AT3G57070, AT3G57120, AT3G57160, AT3G57200, AT3G57210, AT3G57220,
AT3G57250, AT3G57280, AT3G57310, AT3G57340, AT3G57360, AT3G57380, AT3G57400, AT3G57450, AT3G57460, AT3G57470, AT3G57500, AT3G57570, AT3G57590, AT3G57600, AT3G57640, AT3G57680, AT3G57710, AT3G57720, AT3G57780, AT3G57785, AT3G57800, AT3G57820, AT3G57880, AT3G57910, AT3G57930,
AT3G57950, AT3G57958, AT3G57970, AT3G58000, AT3G58030, AT3G58050, AT3G58060, AT3G58080, AT3G58110, AT3G58180, AT3G58200, AT3G58210, AT3G58220, AT3G58240, AT3G58290, AT3G58310, AT3G58320, AT3G58330, AT3G58380, AT3G58420, AT3G58450, AT3G58470, AT3G58560, AT3G58610, AT3G58630,
AT3G58640, AT3G58660, AT3G58720, AT3G58730, AT3G58760, AT3G58770, AT3G58800, AT3G58877, AT3G58880, AT3G58920, AT3G58960, AT3G59000, AT3G59040, AT3G59068, AT3G59070, AT3G59080, AT3G59110, AT3G59150, AT3G59190, AT3G59210, AT3G59230, AT3G59260, AT3G59300, AT3G59310, AT3G59320,
AT3G59340, AT3G59350, AT3G59370, AT3G59430, AT3G59440, AT3G59450, AT3G59460, AT3G59510, AT3G59540, AT3G59570, AT3G59580, AT3G59590, AT3G59610, AT3G59620, AT3G59640, AT3G59660, AT3G59670, AT3G59680, AT3G59720, AT3G59730, AT3G59740, AT3G59750, AT3G59765, AT3G59800, AT3G59880,
AT3G59923, AT3G59926, AT3G59930, AT3G60040, AT3G60080, AT3G60110, AT3G60150, AT3G60170, AT3G60200, AT3G60210, AT3G60238, AT3G60245, AT3G60260, AT3G60310, AT3G60320, AT3G60340, AT3G60380, AT3G60450, AT3G60490, AT3G60510, AT3G60520, AT3G60580, AT3G60670, AT3G60680, AT3G60690,
AT3G60760, AT3G60790, AT3G60800, AT3G60910, AT3G60920, AT3G60935, AT3G60940, AT3G60960, AT3G60980, AT3G61020, AT3G61090, AT3G61111, AT3G61113, AT3G61160, AT3G61260, AT3G61270, AT3G61310, AT3G61330, AT3G61389, AT3G61410, AT3G61420, AT3G61490, AT3G61610, AT3G61660, AT3G61670,
AT3G61690, AT3G61700, AT3G61723, AT3G61790, AT3G61820, AT3G61898, AT3G61900, AT3G61920, AT3G61930, AT3G61947, AT3G61950, AT3G61960, AT3G61962, AT3G62010, AT3G62040, AT3G62050, AT3G62060, AT3G62070, AT3G62080, AT3G62097, AT3G62120, AT3G62140, AT3G62190, AT3G62200, AT3G62260,
AT3G62270, AT3G62336, AT3G62360, AT3G62380, AT3G62422, AT3G62460, AT3G62490, AT3G62529, AT3G62560, AT3G62570, AT3G62630, AT3G62650, AT3G62790, AT3G62820, AT3G62840, AT3G62870, AT3G62890, AT3G62900, AT3G62920, AT3G62930, AT3G62960, AT3G62970, AT3G62988, AT3G63006, AT3G63020,
AT3G63050, AT3G63070, AT3G63230, AT3G63233, AT3G63240, AT3G63340, AT3G63360, AT3G63450, AT3G63460, AT3G66652, AT3G66654, AT4G00005, AT4G00070, AT4G00130, AT4G00160, AT4G00165, AT4G00200, AT4G00250, AT4G00270, AT4G00305, AT4G00320, AT4G00350, AT4G00356, AT4G00467, AT4G00530,
AT4G00560, AT4G00580, AT4G00600, AT4G00780, AT4G00840, AT4G00872, AT4G00880, AT4G00893, AT4G00895, AT4G00905, AT4G00910, AT4G00920, AT4G00940, AT4G00955, AT4G00960, AT4G00975, AT4G00980, AT4G01090, AT4G01130, AT4G01180, AT4G01290, AT4G01330, AT4G01410, AT4G01455, AT4G01460,
AT4G01490, AT4G01505, AT4G01516, AT4G01533, AT4G01575, AT4G01590, AT4G01650, AT4G01671, AT4G01740, AT4G01780, AT4G01895, AT4G01897, AT4G01960, AT4G01975, AT4G01985, AT4G01990, AT4G02005, AT4G02010, AT4G02055, AT4G02090, AT4G02100, AT4G02120, AT4G02160, AT4G02180, AT4G02200,
AT4G02310, AT4G02340, AT4G02370, AT4G02410, AT4G02425, AT4G02450, AT4G02480, AT4G02482, AT4G02540, AT4G02580, AT4G02610, AT4G02620, AT4G02660, AT4G02690, AT4G02733, AT4G02740, AT4G02800, AT4G02860, AT4G02910, AT4G02930, AT4G02940, AT4G02950, AT4G03010, AT4G03030, AT4G03063,
AT4G03090, AT4G03120, AT4G03140, AT4G03180, AT4G03200, AT4G03230, AT4G03260, AT4G03290, AT4G03360, AT4G03364, AT4G03370, AT4G03376, AT4G03380, AT4G03420, AT4G03460, AT4G03480, AT4G03490, AT4G03540, AT4G03565, AT4G03566, AT4G03590, AT4G03635, AT4G03695, AT4G03700, AT4G03720,
AT4G03732, AT4G03813, AT4G03816, AT4G03823, AT4G03824, AT4G03827, AT4G03920, AT4G03923, AT4G03926, AT4G03950, AT4G04000, AT4G04078, AT4G04150, AT4G04200, AT4G04255, AT4G04260, AT4G04290, AT4G04293, AT4G04315, AT4G04320, AT4G04340, AT4G04375, AT4G04390, AT4G04408, AT4G04423,
AT4G04460, AT4G04525, AT4G04580, AT4G04600, AT4G04601, AT4G04614, AT4G04630, AT4G04632, AT4G04650, AT4G04655, AT4G04670, AT4G04680, AT4G04690, AT4G04693, AT4G04730, AT4G04745, AT4G04750, AT4G04760, AT4G04925, AT4G04953, AT4G04960, AT4G04972, AT4G05018, AT4G05030, AT4G05060,
AT4G05080, AT4G05095, AT4G05160, AT4G05170, AT4G05220, AT4G05260, AT4G05370, AT4G05430, AT4G05494, AT4G05497, AT4G05510, AT4G05523, AT4G05550, AT4G05575, AT4G05582, AT4G05590, AT4G05595, AT4G05612, AT4G05616, AT4G05632, AT4G06474, AT4G06477, AT4G06489, AT4G06492, AT4G06525,
AT4G06529, AT4G06533, AT4G06536, AT4G06537, AT4G06548, AT4G06549, AT4G06553, AT4G06556, AT4G06557, AT4G06565, AT4G06569, AT4G06571, AT4G06572, AT4G06583, AT4G06595, AT4G06612, AT4G06632, AT4G06636, AT4G06639, AT4G06641, AT4G06646, AT4G06652, AT4G06670, AT4G06676, AT4G06688,
AT4G06700, AT4G06748, AT4G06752, AT4G07031, AT4G07330, AT4G07390, AT4G07430, AT4G07460, AT4G07515, AT4G07524, AT4G07540, AT4G07550, AT4G07583, AT4G07650, AT4G07670, AT4G07675, AT4G07693, AT4G07696, AT4G07706, AT4G07720, AT4G07740, AT4G07747, AT4G07760, AT4G07786, AT4G07790,
AT4G07800, AT4G07820, AT4G07825, AT4G07841, AT4G07850, AT4G07869, AT4G07890, AT4G07915, AT4G07932, AT4G07933, AT4G07936, AT4G07940, AT4G07950, AT4G07967, AT4G07970, AT4G08022, AT4G08033, AT4G08035, AT4G08039, AT4G08054, AT4G08056, AT4G08072, AT4G08090, AT4G08091, AT4G08092,
AT4G08096, AT4G08098, AT4G08107, AT4G08120, AT4G08134, AT4G08136, AT4G08145, AT4G08151, AT4G08160, AT4G08170, AT4G08176, AT4G08190, AT4G08230, AT4G08260, AT4G08262, AT4G08275, AT4G08280, AT4G08310, AT4G08340, AT4G08345, AT4G08347, AT4G08395, AT4G08410, AT4G08430, AT4G08450
